Organism: Homo sapiens
Source: GTRD 20.06
Method: at least one ChIP-seq meta-cluster of the factor in the promoter, -1000 to +100 bp from the transcription start site

Bound genes (883):
AARS2, ABCA15P, ABCB10, ABCB9, ABHD13, AC005393.1, AC005597.1, AC005912.2, AC008443.4, AC008738.1, AC009509.2, AC010327.5, AC023509.3, AC034102.3, AC051619.8, AC068418.1, AC069213.1, AC079305.1, AC080129.1, AC084346.1, AC087521.3, AC092067.1, AC098934.4, AC121761.2, AC123595.2,
AC124067.1, AC139530.1, AC242426.2, AC242426.3, AC245014.1, ACP2, ACVR1B, ADAP2, ADAR, ADAT2, ADPRHL1, ADRA1A, AGK, AGK-DT, AHCYL1, AJ003147.1, AL162591.2, AL353708.3, AL356488.2, AL356859.1, AL358933.1, AL360012.1, AL627171.1, ALDH1A2, ALDOA,
ALG10, ALG10B, ALG5, ALKBH3, ALKBH3-AS1, ANGEL1, ANKRD40, AP3S2, APBA1, APBB3, AQR, ARF5, ARHGAP1, ARHGAP22, ARHGEF12, ARID1A, ARID2, ARL8B, ARMH3, ASIC1, ASNS, ATF5, ATF6, ATF6-DT, ATP2B4,
ATP5MJ, ATP6V1G2, ATP6V1G2-DDX39B, AURKAIP1, B4GAT1, B4GAT1-DT, BANF1, BANP, BAX, BAZ2A, BBS1, BCAT2, BCL6, BCRP2, BMF, BMI1, BMS1, BMS1P4, BMS1P4-AGAP5, BNIP1, BRD2, BRF2, BRINP2, C11orf68, C12orf76,
C17orf75, C1orf105, C5AR1, C6orf52, CACHD1, CALM1, CAPS2, CARD8, CASTOR3P, CASZ1, CAV1, CBX4, CCAR2, CCDC159, CCDC97, CCNC, CCNL1, CCNY, CDC42SE1, CDKN2C, CENPU, CENPW, CFAP298, CFAP298-TCP10L, CFAP410,
CFAP74, CFDP1, CIAO3, CIDECP1, CILK1, CIPC, CIRBP, CIT, CITED2, CLDN14-AS1, CLN3, CLTB, CNOT4, COG2, COMMD2, COPS2, COPS4, COPS5, COQ3, COQ8B, CORO2A, COX16, COX6CP7, CPE, CPNE8,
CPSF4, CRADD, CRBN, CREBL2, CRYBG1, CSNK1D, CSPP1, CSRNP2, CSTPP1, CT62, CTDSP2, CTNNB1, CUTA, CYP2E1, DCDC1, DCP1A, DCPH1, DDX11L5, DDX46, DDX50, DDX55, DHX16, DHX30, DIAPH1, DLC1,
DLG2, DMAC2L, DMAP1, DNAJC2, DNAJC24, DOCK7, DOCK7-DT, DPP9, DPY19L1, DPY19L4, DRAP1, DRC2, DRG2, DSTYK, DTWD1, DUS1L, DZIP1, DZIP1L, ECI1, EDC4, EFCAB7, EFNA3, EIF1AD, EIF2D, EIF3F,
EIF3G, ELAVL2, ELMOD3, ELOA-AS1, EMC1-AS1, EME1, EML2, ENAH, ENPP3, ENSG00000004866, ENSG00000124593, ENSG00000154874, ENSG00000196295, ENSG00000204709, ENSG00000206828, ENSG00000215154, ENSG00000215790, ENSG00000223635, ENSG00000224032, ENSG00000224043, ENSG00000224093, ENSG00000225760, ENSG00000226239, ENSG00000227141, ENSG00000227790,
ENSG00000228274, ENSG00000228288, ENSG00000229204, ENSG00000229291, ENSG00000229931, ENSG00000234789, ENSG00000236504, ENSG00000244036, ENSG00000245750, ENSG00000245958, ENSG00000246250, ENSG00000249069, ENSG00000249112, ENSG00000250264, ENSG00000250299, ENSG00000251131, ENSG00000253603, ENSG00000254732, ENSG00000254854, ENSG00000254929, ENSG00000255835, ENSG00000256028, ENSG00000256030, ENSG00000256164, ENSG00000256632,
ENSG00000258186, ENSG00000258924, ENSG00000259164, ENSG00000259467, ENSG00000259522, ENSG00000260657, ENSG00000260729, ENSG00000261717, ENSG00000261832, ENSG00000262660, ENSG00000264538, ENSG00000267001, ENSG00000267140, ENSG00000267475, ENSG00000269519, ENSG00000269590, ENSG00000271040, ENSG00000272523, ENSG00000272657, ENSG00000272896, ENSG00000273189, ENSG00000273331, ENSG00000273432, ENSG00000274430, ENSG00000275406,
ENSG00000276685, ENSG00000276784, ENSG00000278013, ENSG00000278966, ENSG00000279140, ENSG00000279422, ENSG00000279901, ENSG00000280050, ENSG00000280232, ENSG00000283352, ERGIC2, ERI1, EXD3, EXOSC3, FABP5P3, FAF1, FAM133B, FAM227B, FAM86FP, FANCA, FANCD2, FBXW7, FEM1B, FGF21, FILIP1,
FIRRM, FKBP4, FLNA, FLT3LG, FNIP2, FOXJ3, FRA10AC1, FREM2, FRG1HP, FRMD3, FRS3, FUT1, FZD1, GABPB2, GADD45A, GALK2, GARS1, GBA1, GCHFR, GCLC, GDE1, GEMIN7, GFI1, GFM2, GHET1,
GIN1, GLIPR1L1, GLIPR1L2, GLUD1P3, GNAL, GNB2, GNG12-AS1, GOLGA3, GPBP1L1, GPR107, GSE1, GSTCD, GTF2H4, GTF2IP12, GTF3C3, GTF3C5, GTPBP2, GUSBP1, GUSBP2, GYS1, H4C8, HAUS5, HAUS5-DT, HCP5, HEATR1,
HERC5, HEXA, HEXA-AS1, HIRA, HLA-DQA1, HMGN4, HNRNPD, HNRNPF, HOXB5, HOXB9, HSP90AA1, HTD2, HUS1, IER5, IFI44L, IFRD1, IFT20, IFT46, IFT56, IGF1R, IGHMBP2, IKBKG, IL1RAP, IL4I1, INO80B,
INO80B-WBP1, INO80C, INTS1, INTS10, INTS12, INTS14, INTS5, IPO13, IPO4, IQSEC1, IRF9, ISG20, ISLR2, ITFG2-AS1, ITGA7, ITGB3BP, ITPRIP, JPX, KBTBD3, KCTD5, KCTD8, KDELR1, KDM1A, KIFBP, KLF15,
KLHL20, KLHL27, KMT2C, KRAS, KRR1, LAMP1, LAMP2, LAMTOR5, LAMTOR5-AS1, LARS2, LASP1, LDHA, LGALS3BP, LIG4, LINC00240, LINC00680, LINC01010, LINC01411, LINC01547, LINC02029, LINC02093, LINC02288, LINC02366, LINC02453, LINC02739,
LMBR1, LOC101927164, LOC124900275, LOC124900414, LOC124903031, LOC124904695, LOC124909376, LOC127814295, LRP3, LRRC37A3, LRRC4, LRRC59, LSG1, LSM11, LTBP4, LUCAT1, LURAP1L-AS1, LYRM2, LZIC, MAD1L1, MALSU1, MAML3, MAN2C1, MANEAL, MAP4,
MAP7-AS1, MARK4, MAST4, MBTPS2, MCC, MCF2L, MDC1, MDM2, MED23, MED4, MED9, MEF2C, MESD, METTL15, METTL18, METTL9, MICA, MIR3190, MIR4500HG, MIR4519, MIR4674, MIR762HG, MIR99AHG, MLEC, MRPL1,
MRPL12, MRPL21, MRPL27, MRPL3, MRPL44, MRPL58, MRPS10, MRPS14, MRPS30, MRPS30-DT, MRPS31, MRPS31P5, MRPS33, MSANTD3, MSTO1, MTF2, MTMR3, MTOR, MYCBP2-AS1, NALT1, NBPF12, NBPF19, NCAM1, NCAM1-AS2, NCBP2,
NCBP2AS2, NCBP3, NCOA7, NDUFAF1, NDUFB7, NDUFC2, NDUFC2-KCTD14, NECAP2, NECTIN1, NEDD1, NFE2L2, NFKBIL1, NIF3L1, NKAPD1, NKIRAS2, NME1, NME1-NME2, NMNAT1, NOP16, NOSIP, NOTCH1, NOXA1, NR1H2, NR1H3, NSA2,
NSD2, NSFL1C, NUDT19, NUDT9, NUF2, NUP133, NUP62, NUPR1, NUS1, NXF1, OGFOD2, OGT, OLFM1, OLFM2, OSTM1, OTUD7B, OXCT1, P4HTM, PAK1, PAK1IP1, PARL, PARP6, PCAT19, PCBP2, PCDHAC1,
PDCD6, PDSS2, PDXDC1, PDXK, PEMT, PEX3, PFKFB3, PFKFB3-AS1, PGK1, PHLDA3, PHYH, PHYHIP, PIGC, PIGL, PIH1D2, PIM1, PIPOX, PKM, PLEKHG2, PLEKHG4, PLEKHM1, POFUT3, POGK, POGLUT3, POLDIP2,
POLE, POLR1F, POLR1H, POLR1HASP, POLR2C, POLR2J4, POLR3B, POLR3E, POM121L2, POR, PPIL3, PPIL4, PPIP5K2, PPP2CB, PPP4C, PPP6R3, PRDX1, PRECSIT, PRELID3A, PRKAB2, PRKCE, PRPF18, PRR14, PRRG2, PSMB7,
PSMC2, PSMD3, PTCD1, PTK7, PTOV1, PTOV1-AS1, PTPRG, PVALB, PXK, PXMP2, PYCR2, R3HCC1, RANBP1, RANBP9, RASGEF1B, RBBP5, RBM15, RBM15-AS1, RBM17, RBM28, RBM45, RBPJ, RCOR1, RERE, RETSAT,
REXO4, RGS5, RGS7, RHBDF1, RHEX, RHOT2, RINT1, RMND1, RN7SL346P, RN7SL521P, RNA5SP283, RNF220, RNU11, RNU6-1228P, RNU6-433P, RNU6-554P, RNU6-821P, RNU7-27P, RNY1, RNY3, RO60, RPA3, RPL18, RPL27, RPL29,
RPL32P27, RPL38, RPL41, RPP14, RPS17, RPS19, RPS20, RPS26, RPS27, RPS27P30, RPSAP31, RPTOR, RRP15, RSAD1, RWDD3, RWDD3-DT, S100A2, S100PBP, SAMD11, SASS6, SCARNA2, SCRIB, SCYL1, SDHAF3, SDK1,
SEC13, SEC22B, SELENOH, SELPLG, SEMA6A, SEMA7A, SERP1, SETD5, SF3A3, SGPL1, SH3GL1, SHF, SHISA2, SLC13A4, SLC1A4, SLC1A5, SLC24A1, SLC26A11, SLC33A1, SLC35A4, SLC36A1, SLC39A13, SLC39A3, SLC44A1, SLC5A3,
SLC9A1, SLX9, SMARCD2, SMG1P3, SMG5, SMG7, SMG7-AS1, SMG8, SMIM10, SMIM12, SMIM2-AS1, SMU1, SNHG11, SNHG12, SNORA13, SNORA16A, SNORD114-24, SNORD54, SNRNP35, SNX18, SOAT1, SOD2, SPAG5, SPART, SPHK2,
SRXN1, SSBP1, STAT3, STEEP1, STK40, STOML1, STRC, STUM, STX18, STX18-AS1, STX6, SUB1, SUCLA2, SUDS3, SYNPO, SYNPO2, SYTL2, TADA1, TAF1C, TAF4, TAF5L, TAFA2, TAP2, TARBP1, TARBP2,
TARS2, TBC1D1, TBC1D13, TBCD, TBL1X, TBX18, TCEANC, TCF12, TCTN3, TEDC1, TEFM, TESK2, TFEB, TGFBI, THOC5, THSD4, TIMM29, TIPRL, TJP3, TLCD3B, TM4SF19, TMC7, TMED2, TMEM101, TMEM126B,
TMEM128, TMEM141, TMEM147, TMEM147-AS1, TMEM170A, TMEM182, TMEM214, TMEM222, TMEM242, TMEM41A, TMEM69, TMEM79, TNFAIP1, TNPO3, TOMM22, TOP3B, TOR1A, TOR1AIP1, TP53BP2, TPGS1, TPI1P2, TRAJ7, TRAM2, TRAM2-AS1, TRDMT1,
TRMT13, TRMT2A, TSC22D4, TSFM, TSLIG3B, TTC23, TTC33, TTC4, TUBA1A, TUBB8P1, TVP23B, U73169.1, UBA2, UBA52, UBE2H, UBTF, UCHL5, URB2, USP15, USP30, USP6NL, UTP3, VARS2, VKORC1L1, VMA12,
VPS25, VPS4A, VPS51, VPS72, VTRNA1-1, VTRNA1-3, VWA7, VWA8, VWA8-AS1, WARS1, WDR11, WDR11-DT, WDR24, WDR25, WDR31, WDR59, WDR62, WDR83, WDR83OS, WEE2-AS1, WFDC21P, WIZ, WTIP, XPNPEP1, XTBD1,
YARS1, YIPF2, YJU2, YWHAE, Y_RNA, ZBED8L, ZBTB35, ZBTB40, ZCCHC4, ZER1, ZMIZ1, ZNF165, ZNF205, ZNF212, ZNF213-AS1, ZNF268, ZNF280D, ZNF350, ZNF391, ZNF398, ZNF408, ZNF425, ZNF45, ZNF461, ZNF609,
ZNF629, ZNF704, ZNF767P, ZNF783, ZNF787, ZSCAN16, ZSCAN16-AS1, ZSCAN9

Factor: ZNF660 (zinc finger protein 660)
